Organism: Homo sapiens
Source: miEAA, miRPathDB GO Cellular component mature

microRNAs (10):
hsa-miR-324-3p hsa-miR-1-3p hsa-miR-4418 hsa-miR-155-5p hsa-miR-16-5p hsa-miR-30a-5p hsa-miR-133a-3p hsa-miR-451a hsa-miR-378a-3p hsa-miR-146a-5p

microRNA set: secretory granule
